TRIM47 (Homo sapiens): relations recorded in curated interaction databases

TRIM47 interacts with ANKS1A (BioGRID) [PMID 22863883]; APP (BioGRID) [PMID 21832049]; ATG16L1 (BioGRID) [PMID 37689310]; BLMH (IntAct/BioGRID) [PMID 32296183]; CTNND2 (BioGRID) [PMID 33961781]; CUL1 (BioGRID) [PMID 22863883]; CUL3 (BioGRID) [PMID 35563538]; CYLD (BioGRID) [PMID 29291351]; DNPEP (BioGRID) [PMID 22863883]; EEF1AKMT3 (BioGRID) [PMID 33961781]; EFTUD2 (BioGRID) [PMID 28515276]; ESR2 (BioGRID) [PMID 29509190]; FBP1 (BioGRID) [PMID 33529753]; FOXO1 (BioGRID) [PMID 33408486]; GANAB (BioGRID) [PMID 22863883]; KLHL2 (IntAct/BioGRID) [PMID 28514442, 33961781]; MDM2 (BioGRID) [PMID 29295817]; MRFAP1 (IntAct/BioGRID) [PMID 32296183]; NHLRC1 (BioGRID) [PMID 33961781]; NUDCD1 (IntAct) [PMID 29021621]; NUDT5 (BioGRID) [PMID 22863883]; PDK1 (IntAct/BioGRID) [PMID 26496610]; PLK1 (BioGRID) [PMID 24981860]; PPM1A (BioGRID) [PMID 32502539]; PPP1R12A (BioGRID) [PMID 22863883].
TRIM47 interacts with PTPN12 (BioGRID) [PMID 22863883]; RHOC (BioGRID) [PMID 31871319]; SATB1 (IntAct/BioGRID) [PMID 24981860, 33961781]; SATB2 (IntAct/BioGRID) [PMID 24981860, 33961781]; SMAD4 (BioGRID) [PMID 30979374]; TERF2 (BioGRID) [PMID 20811636]; TNS3 (BioGRID) [PMID 22863883]; TP53 (BioGRID) [PMID 33622324]; TPP2 (BioGRID) [PMID 22863883]; TRIM44 (IntAct/BioGRID) [PMID 28514442, 33961781]; TRIM67 (BioGRID) [PMID 36215168]; TRIM8 (IntAct/BioGRID) [PMID 22493164]; TSG101 (BioGRID) [PMID 19542561]; UBE2D2 (BioGRID) [PMID 29291351]; UBE2U (IntAct/BioGRID) [PMID 19690564]; XAF1 (BioGRID) [PMID 33961781]; ZFP36L2 (BioGRID) [PMID 29449217]; ZNF444 (BioGRID) [PMID 33961781]; ZRANB1 (BioGRID) [PMID 35944360].